microRNA set: Endocrine and other factor-regulated calcium reabsorption
Species: Homo sapiens
Database: miEAA, KEGG mature

microRNAs (759):
hsa-miR-323a-5p hsa-miR-8057 hsa-miR-4766-5p hsa-miR-4739 hsa-miR-520d-3p hsa-miR-1233-5p hsa-miR-128-2-5p hsa-miR-130b-5p hsa-miR-502-3p hsa-miR-6074 hsa-miR-155-3p hsa-miR-4474-3p hsa-miR-7704 hsa-miR-4713-5p hsa-miR-199a-5p hsa-miR-192-5p hsa-miR-6134 hsa-miR-4780 hsa-miR-629-3p hsa-miR-4524b-3p hsa-miR-7111-3p hsa-miR-324-3p hsa-miR-5695 hsa-miR-4290 hsa-miR-145-5p
hsa-miR-320b hsa-miR-7108-5p hsa-miR-6732-3p hsa-miR-512-3p hsa-miR-6738-3p hsa-miR-3924 hsa-miR-93-5p hsa-miR-142-3p hsa-miR-27b-3p hsa-miR-7-5p hsa-miR-6827-5p hsa-miR-6823-5p hsa-miR-1226-3p hsa-miR-3155a hsa-miR-424-5p hsa-miR-548e-5p hsa-let-7b-5p hsa-miR-3187-3p hsa-miR-4537 hsa-miR-196a-3p hsa-miR-5787 hsa-miR-548z hsa-miR-8071 hsa-miR-15b-5p hsa-miR-142-5p
hsa-miR-106b-5p hsa-miR-411-3p hsa-miR-302e hsa-miR-4274 hsa-miR-503-5p hsa-miR-3668 hsa-miR-4756-5p hsa-miR-4514 hsa-miR-3609 hsa-miR-6851-5p hsa-miR-30c-5p hsa-miR-6769a-5p hsa-miR-3944-5p hsa-miR-30b-5p hsa-miR-5089-3p hsa-miR-1178-3p hsa-miR-302a-3p hsa-miR-1268b hsa-miR-3685 hsa-miR-548d-3p hsa-miR-3665 hsa-miR-15a-5p hsa-miR-580-3p hsa-miR-4284 hsa-miR-199a-3p
hsa-miR-7855-5p hsa-miR-17-3p hsa-miR-186-3p hsa-miR-5582-5p hsa-miR-221-5p hsa-miR-4714-3p hsa-miR-6885-3p hsa-miR-6516-3p hsa-miR-30d-5p hsa-miR-93-3p hsa-miR-196a-5p hsa-miR-5003-5p hsa-miR-548aw hsa-miR-6784-5p hsa-miR-548am-3p hsa-miR-99a-3p hsa-miR-6127 hsa-miR-3652 hsa-miR-608 hsa-miR-4526 hsa-miR-548x-3p hsa-miR-520f-3p hsa-miR-1245b-5p hsa-miR-6822-3p hsa-miR-4533
hsa-miR-935 hsa-miR-379-3p hsa-miR-4761-5p hsa-miR-4282 hsa-miR-335-5p hsa-miR-222-3p hsa-miR-520g-3p hsa-miR-4538 hsa-miR-4436b-5p hsa-miR-525-5p hsa-miR-4781-3p hsa-miR-4762-5p hsa-miR-150-5p hsa-miR-519b-3p hsa-miR-1275 hsa-miR-146a-3p hsa-miR-302c-3p hsa-miR-6083 hsa-miR-27b-5p hsa-miR-3124-3p hsa-miR-1252-3p hsa-miR-3199 hsa-miR-6079 hsa-miR-4266 hsa-miR-548s
hsa-miR-5088-3p hsa-miR-6749-3p hsa-let-7d-5p hsa-miR-548ae-3p hsa-miR-520b-3p hsa-miR-378g hsa-miR-4753-3p hsa-miR-6749-5p hsa-miR-6516-5p hsa-miR-4782-5p hsa-miR-4665-5p hsa-miR-4469 hsa-miR-196b-5p hsa-miR-365a-5p hsa-miR-526b-3p hsa-miR-329-5p hsa-miR-766-3p hsa-miR-6804-5p hsa-miR-411-5p hsa-miR-922 hsa-miR-501-5p hsa-miR-6838-5p hsa-miR-7111-5p hsa-miR-219b-5p hsa-miR-6756-5p
hsa-miR-3664-3p hsa-miR-301b-3p hsa-miR-6071 hsa-miR-4716-5p hsa-miR-143-5p hsa-miR-4436b-3p hsa-miR-4728-5p hsa-miR-1305 hsa-miR-129-5p hsa-miR-6769a-3p hsa-miR-4779 hsa-miR-6766-5p hsa-miR-5589-3p hsa-miR-939-5p hsa-miR-498-5p hsa-miR-6778-3p hsa-miR-330-3p hsa-miR-623 hsa-miR-203a-3p hsa-miR-504-3p hsa-miR-212-5p hsa-miR-3155b hsa-miR-6852-3p hsa-miR-31-5p hsa-miR-3619-5p
hsa-miR-449c-5p hsa-miR-1281 hsa-miR-329-3p hsa-miR-4447 hsa-miR-363-3p hsa-miR-548bb-3p hsa-miR-1911-3p hsa-miR-665 hsa-miR-874-3p hsa-miR-3195 hsa-miR-497-5p hsa-miR-3187-5p hsa-miR-4688 hsa-miR-4510 hsa-miR-206 hsa-miR-1248 hsa-miR-4279 hsa-miR-3159 hsa-miR-6808-5p hsa-miR-3184-5p hsa-miR-548ac hsa-miR-6780a-5p hsa-miR-4796-3p hsa-miR-543 hsa-miR-6736-3p
hsa-miR-4671-3p hsa-miR-92b-3p hsa-miR-4472 hsa-miR-588 hsa-miR-5004-5p hsa-miR-4421 hsa-miR-4659b-3p hsa-miR-6845-3p hsa-miR-4466 hsa-miR-181b-3p hsa-miR-4654 hsa-miR-195-3p hsa-miR-6888-5p hsa-miR-4325 hsa-miR-4683 hsa-miR-660-3p hsa-miR-4519 hsa-miR-5691 hsa-miR-182-5p hsa-miR-1910-5p hsa-miR-7977 hsa-miR-3201 hsa-miR-30b-3p hsa-miR-513a-3p hsa-miR-6798-5p
hsa-miR-520e-3p hsa-miR-6875-3p hsa-miR-6880-5p hsa-miR-4453 hsa-miR-22-3p hsa-miR-6886-3p hsa-miR-519d-5p hsa-miR-4736 hsa-miR-4747-3p hsa-miR-4789-5p hsa-miR-4793-5p hsa-miR-221-3p hsa-miR-3692-3p hsa-miR-25-3p hsa-miR-6758-3p hsa-miR-4483 hsa-miR-500a-5p hsa-miR-520h hsa-miR-1825 hsa-miR-6859-5p hsa-miR-1293 hsa-miR-6073 hsa-miR-6778-5p hsa-miR-106a-5p hsa-miR-654-5p
hsa-miR-205-5p hsa-miR-18b-5p hsa-miR-877-3p hsa-miR-4723-5p hsa-miR-3177-3p hsa-miR-33b-5p hsa-miR-6837-3p hsa-miR-5047 hsa-miR-4524a-3p hsa-miR-3125 hsa-miR-412-3p hsa-miR-302b-3p hsa-miR-153-5p hsa-miR-4746-3p hsa-miR-4326 hsa-miR-1301-3p hsa-miR-125b-5p hsa-miR-7154-3p hsa-miR-4778-3p hsa-miR-6828-3p hsa-miR-760 hsa-miR-6817-3p hsa-miR-4508 hsa-miR-636 hsa-miR-6745
hsa-miR-9-5p hsa-miR-224-5p hsa-miR-4497 hsa-miR-8485 hsa-miR-6741-5p hsa-miR-4648 hsa-miR-6785-5p hsa-miR-29b-2-5p hsa-miR-6891-3p hsa-miR-7852-3p hsa-miR-494-3p hsa-miR-1252-5p hsa-miR-3688-5p hsa-miR-410-3p hsa-miR-4747-5p hsa-miR-6782-5p hsa-miR-5011-5p hsa-miR-4707-3p hsa-miR-1468-3p hsa-miR-4318 hsa-miR-485-3p hsa-miR-6892-3p hsa-miR-6780a-3p hsa-miR-4722-5p hsa-miR-371a-3p
hsa-miR-4659a-3p hsa-miR-4791 hsa-miR-627-3p hsa-miR-520c-3p hsa-miR-181a-2-3p hsa-miR-501-3p hsa-miR-197-3p hsa-miR-148b-3p hsa-miR-98-5p hsa-miR-4755-3p hsa-miR-513c-3p hsa-miR-6084 hsa-miR-3678-3p hsa-miR-454-3p hsa-miR-557 hsa-miR-4539 hsa-miR-1250-5p hsa-miR-6843-3p hsa-miR-519c-3p hsa-miR-6779-5p hsa-miR-3622b-5p hsa-miR-331-3p hsa-miR-6090 hsa-miR-298 hsa-miR-4423-3p
hsa-miR-6165 hsa-miR-653-3p hsa-miR-653-5p hsa-miR-4692 hsa-miR-1321 hsa-miR-3622a-5p hsa-miR-1262 hsa-miR-3622b-3p hsa-miR-3194-3p hsa-miR-567 hsa-miR-4742-3p hsa-miR-4723-3p hsa-miR-4503 hsa-miR-4295 hsa-miR-3909 hsa-miR-6826-3p hsa-miR-184 hsa-miR-4635 hsa-miR-6809-3p hsa-miR-1537-5p hsa-miR-214-5p hsa-miR-3689d hsa-miR-34b-5p hsa-miR-4632-5p hsa-miR-1277-5p
hsa-miR-1976 hsa-miR-4446-5p hsa-miR-3919 hsa-miR-4480 hsa-miR-24-3p hsa-miR-16-5p hsa-miR-4691-5p hsa-miR-3660 hsa-miR-7110-3p hsa-miR-6867-5p hsa-miR-3165 hsa-miR-548x-5p hsa-miR-4999-5p hsa-miR-520a-3p hsa-miR-6792-3p hsa-miR-1-3p hsa-miR-6753-5p hsa-miR-6769b-3p hsa-miR-362-3p hsa-miR-5190 hsa-miR-2277-3p hsa-miR-1228-3p hsa-miR-6757-3p hsa-miR-3650 hsa-miR-3943
hsa-miR-1261 hsa-miR-300 hsa-miR-590-5p hsa-miR-6847-5p hsa-miR-505-3p hsa-miR-367-3p hsa-miR-5189-5p hsa-miR-6499-3p hsa-miR-4768-5p hsa-miR-4486 hsa-miR-149-3p hsa-miR-548b-3p hsa-miR-888-3p hsa-miR-96-5p hsa-miR-423-3p hsa-miR-6750-5p hsa-miR-642a-5p hsa-miR-6828-5p hsa-miR-4668-3p hsa-miR-4276 hsa-let-7e-5p hsa-miR-548ah-5p hsa-miR-548h-3p hsa-miR-548g-5p hsa-miR-548aq-3p
hsa-miR-6881-3p hsa-miR-188-3p hsa-miR-4262 hsa-miR-4699-3p hsa-miR-92a-2-5p hsa-miR-7158-3p hsa-miR-761 hsa-miR-383-3p hsa-miR-6847-3p hsa-miR-4701-5p hsa-miR-4420 hsa-miR-7113-3p hsa-miR-3130-3p hsa-miR-574-3p hsa-miR-6780b-3p hsa-let-7a-5p hsa-miR-4756-3p hsa-miR-3622a-3p hsa-miR-3682-5p hsa-miR-590-3p hsa-miR-548j-3p hsa-miR-5579-3p hsa-miR-136-5p hsa-miR-1297 hsa-miR-6128
hsa-miR-4660 hsa-miR-376a-5p hsa-miR-1285-3p hsa-miR-17-5p hsa-miR-185-5p hsa-miR-1250-3p hsa-miR-6735-5p hsa-miR-5589-5p hsa-miR-3160-5p hsa-miR-1343-5p hsa-miR-6129 hsa-miR-128-3p hsa-miR-6833-3p hsa-miR-4722-3p hsa-miR-3190-5p hsa-miR-6893-3p hsa-miR-4656 hsa-miR-7847-3p hsa-miR-4433a-3p hsa-miR-301a-3p hsa-miR-656-5p hsa-miR-384 hsa-miR-7843-5p hsa-miR-2861 hsa-miR-4257
hsa-miR-6894-5p hsa-miR-188-5p hsa-miR-6805-3p hsa-miR-5681a hsa-miR-4768-3p hsa-miR-548aj-5p hsa-miR-4465 hsa-miR-29b-3p hsa-miR-4435 hsa-miR-3120-3p hsa-miR-19a-3p hsa-miR-99a-5p hsa-miR-365a-3p hsa-miR-544a hsa-miR-519a-3p hsa-miR-186-5p hsa-miR-1197 hsa-miR-548aj-3p hsa-miR-8073 hsa-miR-5590-3p hsa-miR-32-5p hsa-miR-5193 hsa-miR-4422 hsa-miR-370-3p hsa-miR-365b-5p
hsa-miR-5571-5p hsa-miR-599 hsa-miR-4524b-5p hsa-miR-646 hsa-miR-548ah-3p hsa-miR-4525 hsa-miR-676-3p hsa-miR-7156-3p hsa-miR-6086 hsa-miR-6821-5p hsa-miR-6755-5p hsa-miR-625-5p hsa-miR-6832-5p hsa-miR-615-5p hsa-miR-6130 hsa-miR-4715-3p hsa-miR-5000-5p hsa-miR-4797-3p hsa-miR-3613-3p hsa-miR-3171 hsa-miR-376a-3p hsa-miR-4264 hsa-miR-372-3p hsa-miR-4709-3p hsa-miR-455-3p
hsa-miR-6849-3p hsa-miR-181d-5p hsa-miR-671-5p hsa-miR-4716-3p hsa-miR-5697 hsa-miR-181a-5p hsa-miR-2355-3p hsa-miR-3163 hsa-miR-1268a hsa-miR-185-3p hsa-miR-33a-5p hsa-miR-6840-3p hsa-miR-6848-3p hsa-miR-4267 hsa-miR-4642 hsa-miR-3129-5p hsa-miR-3180-5p hsa-miR-488-5p hsa-miR-607 hsa-miR-335-3p hsa-miR-3926 hsa-miR-26b-5p hsa-miR-4651 hsa-miR-381-3p hsa-miR-6072
hsa-miR-195-5p hsa-miR-4769-5p hsa-miR-4690-5p hsa-miR-125a-3p hsa-miR-890 hsa-miR-6822-5p hsa-miR-6869-5p hsa-miR-539-3p hsa-miR-6893-5p hsa-miR-6089 hsa-miR-18a-5p hsa-miR-3911 hsa-miR-548f-5p hsa-miR-3142 hsa-miR-6879-5p hsa-miR-8076 hsa-miR-134-3p hsa-miR-18a-3p hsa-miR-6124 hsa-miR-6815-5p hsa-miR-199b-3p hsa-miR-942-5p hsa-miR-5196-5p hsa-miR-5196-3p hsa-miR-6865-5p
hsa-miR-155-5p hsa-miR-7155-5p hsa-miR-651-3p hsa-miR-6781-5p hsa-miR-193b-3p hsa-miR-382-5p hsa-miR-516b-5p hsa-miR-519e-5p hsa-miR-670-3p hsa-miR-1909-3p hsa-miR-6838-3p hsa-miR-223-5p hsa-miR-26b-3p hsa-miR-339-5p hsa-miR-1237-3p hsa-miR-874-5p hsa-miR-6132 hsa-miR-759 hsa-miR-6809-5p hsa-miR-6514-3p hsa-miR-4724-5p hsa-miR-938 hsa-miR-513b-3p hsa-miR-375-3p hsa-miR-3671
hsa-miR-5582-3p hsa-miR-103a-3p hsa-miR-326 hsa-miR-377-5p hsa-miR-21-5p hsa-miR-100-5p hsa-miR-6727-3p hsa-miR-4661-3p hsa-miR-140-3p hsa-miR-181c-5p hsa-miR-767-3p hsa-miR-484 hsa-miR-6868-3p hsa-miR-3667-3p hsa-miR-6807-5p hsa-miR-5010-5p hsa-miR-5698 hsa-miR-5699-3p hsa-miR-363-5p hsa-miR-6811-3p hsa-miR-1273h-3p hsa-miR-6748-3p hsa-miR-1238-3p hsa-miR-5699-5p hsa-miR-4286
hsa-miR-4701-3p hsa-miR-147a hsa-miR-4455 hsa-miR-302d-3p hsa-miR-7106-5p hsa-miR-130a-3p hsa-miR-3161 hsa-miR-3606-3p hsa-miR-19b-3p hsa-miR-507 hsa-miR-532-3p hsa-miR-4708-3p hsa-miR-8079 hsa-miR-340-5p hsa-miR-34a-5p hsa-miR-548au-3p hsa-miR-4540 hsa-miR-4287 hsa-miR-765 hsa-miR-4255 hsa-miR-487a-3p hsa-miR-6756-3p hsa-miR-377-3p hsa-miR-4505 hsa-miR-124-3p
hsa-miR-647 hsa-miR-3689a-3p hsa-miR-3150b-3p hsa-miR-218-5p hsa-miR-612 hsa-miR-20b-5p hsa-miR-190a-3p hsa-miR-3157-3p hsa-miR-519d-3p hsa-miR-4524a-5p hsa-miR-7703 hsa-miR-181b-2-3p hsa-miR-5008-5p hsa-miR-181b-5p hsa-miR-6736-5p hsa-miR-744-5p hsa-miR-520a-5p hsa-miR-4511 hsa-miR-6747-3p hsa-miR-1229-3p hsa-miR-373-3p hsa-miR-3121-5p hsa-miR-1322 hsa-miR-767-5p hsa-miR-23b-3p
hsa-miR-1236-3p hsa-miR-6769b-5p hsa-miR-33a-3p hsa-miR-5706 hsa-miR-1272 hsa-miR-423-5p hsa-miR-5693 hsa-miR-3614-5p hsa-miR-204-5p hsa-miR-6887-3p hsa-miR-6722-3p hsa-miR-6873-3p hsa-miR-1246 hsa-miR-6860 hsa-miR-6786-3p hsa-miR-2116-3p hsa-miR-4430 hsa-miR-6133 hsa-miR-4761-3p hsa-miR-10a-5p hsa-miR-4775 hsa-miR-574-5p hsa-miR-675-5p hsa-miR-657 hsa-miR-2682-5p
hsa-miR-3127-3p hsa-miR-330-5p hsa-miR-1273h-5p hsa-miR-1299 hsa-miR-7107-5p hsa-miR-199b-5p hsa-miR-6836-5p hsa-miR-3148 hsa-miR-875-3p hsa-miR-1225-3p hsa-miR-297 hsa-miR-432-5p hsa-miR-6842-3p hsa-miR-6875-5p hsa-miR-10b-5p hsa-miR-6870-5p hsa-miR-122-5p hsa-miR-7106-3p hsa-miR-515-5p hsa-miR-3658 hsa-miR-3679-3p hsa-miR-4448 hsa-miR-1245a hsa-miR-3689c hsa-miR-7151-3p
hsa-miR-6825-5p hsa-miR-1249-5p hsa-miR-3183 hsa-miR-3916 hsa-miR-6866-3p hsa-miR-320a-3p hsa-miR-4280 hsa-miR-4662a-3p hsa-miR-371b-5p hsa-miR-1910-3p hsa-miR-483-3p hsa-miR-941 hsa-miR-128-1-5p hsa-miR-3135a hsa-miR-425-3p hsa-miR-1234-3p hsa-miR-6797-5p hsa-miR-4784 hsa-miR-6799-5p hsa-miR-6752-3p hsa-miR-30a-5p hsa-miR-376b-3p hsa-miR-6511a-5p hsa-miR-20a-5p hsa-miR-8052
hsa-miR-711 hsa-miR-6795-3p hsa-miR-4731-5p hsa-miR-541-3p hsa-miR-4718 hsa-miR-4438 hsa-miR-940 hsa-miR-6735-3p hsa-miR-34b-3p hsa-miR-432-3p hsa-miR-2276-5p hsa-miR-511-3p hsa-miR-615-3p hsa-miR-92a-3p hsa-miR-4735-3p hsa-miR-452-3p hsa-miR-6771-5p hsa-miR-3666 hsa-miR-130b-3p hsa-miR-6794-5p hsa-miR-6883-5p hsa-miR-26a-5p hsa-miR-3978 hsa-miR-644a hsa-miR-2467-3p
hsa-miR-6806-5p hsa-miR-6748-5p hsa-miR-6734-3p hsa-miR-6868-5p hsa-miR-3189-3p hsa-miR-214-3p hsa-miR-4685-3p hsa-miR-3689b-3p hsa-miR-585-3p
